Phenotype: Abnormal bleeding
Species: Homo sapiens
Database: Human Phenotype Ontology gene annotations
Description: An abnormal susceptibility to bleeding, often referred to as a bleeding diathesis. A bleeding diathesis may be related to vascular, platelet and coagulation defects.
Identifier: HP:0001892
Synonyms: Bleeding diathesis; Bleeding tendency; Hemorrhagic diathesis
Parent terms: is a Abnormality of blood and blood-forming tissues
Child terms with annotated genes: Menorrhagia (43); Gingival bleeding (61); Epistaxis (114); Subcutaneous hemorrhage (257); Persistent bleeding after trauma (15); Prolonged bleeding time (48); Internal hemorrhage (358); Abnormal umbilical stump bleeding (10); Bleeding requiring red cell transfusion (1); Bleeding with minor or no trauma (8); Prolonged bleeding following procedure (41); Cephalohematoma (13); Excessive bleeding from superficial cuts (5); Excessive bleeding after a venipuncture (1); Oral cavity bleeding (22); Abnormal vaginal bleeding (2); Abnormal onset of bleeding (2)
Further genes annotated only to more specific terms: 419

Genes with this phenotype in their diseases (140):
- F12 (coagulation factor XII): Congenital factor XII deficiency (ORPHA:330, very rare)
- ITGA2B (integrin subunit alpha 2b): platelet-type bleeding disorder 16 (OMIM:187800); Fetal and neonatal alloimmune thrombocytopenia (ORPHA:853, frequent)
- SOS1 (SOS Ras/Rac guanine nucleotide exchange factor 1): Noonan syndrome (ORPHA:648, frequent); Noonan syndrome 4 (OMIM:610733, 6/17)
- THPO (thrombopoietin): Familial thrombocytosis (ORPHA:71493, very frequent); thrombocytopenia 9 (OMIM:620478, 4/14)
- CUBN (cubilin): Imerslund-Gräsbeck syndrome (ORPHA:35858, occasional)
- STIM1 (stromal interaction molecule 1): Stormorken syndrome (OMIM:185070)
- SERPINF2 (serpin family F member 2): Congenital alpha2-antiplasmin deficiency (ORPHA:79, frequent)
- F5 (coagulation factor V): congenital factor V deficiency (OMIM:227400)
- JAK2 (Janus kinase 2): Familial thrombocytosis (ORPHA:71493, very frequent); Primary myelofibrosis (ORPHA:824, occasional); Essential thrombocythemia (ORPHA:3318, frequent)
- MYCN (MYCN proto-oncogene, bHLH transcription factor): Neuroblastoma (ORPHA:635, occasional)
- MPL (MPL proto-oncogene, thrombopoietin receptor): Familial thrombocytosis (ORPHA:71493, very frequent); Primary myelofibrosis (ORPHA:824, occasional); Essential thrombocythemia (ORPHA:3318, frequent)
- RIT1 (Ras like without CAAX 1): Noonan syndrome (ORPHA:648, frequent)
- PRKACG (protein kinase cAMP-activated catalytic subunit gamma): platelet-type bleeding disorder 19 (OMIM:616176, 2/2)
- KRAS (KRas proto-oncogene, GTPase): Noonan syndrome (ORPHA:648, frequent)
- NBEAL2 (neurobeachin like 2): gray platelet syndrome (OMIM:139090); Gray platelet syndrome (ORPHA:721, very frequent)
- PRKAR1A (protein kinase cAMP-dependent type I regulatory subunit alpha): Acute promyelocytic leukemia (ORPHA:520, frequent)
- BMPR1A (bone morphogenetic protein receptor type 1A): Generalized juvenile polyposis/juvenile polyposis coli (ORPHA:329971, very frequent); Juvenile polyposis of infancy (ORPHA:79076, frequent); Hereditary mixed polyposis syndrome (ORPHA:157794, very frequent)
- FLI1 (Fli-1 proto-oncogene, ETS transcription factor): bleeding disorder, platelet-type, 21 (OMIM:617443, 1/3); Peripheral primitive neuroectodermal tumor (ORPHA:370348, occasional)
- MTTP (microsomal triglyceride transfer protein): Abetalipoproteinemia (ORPHA:14, very rare)
- ALG13 (ALG13 UDP-N-acetylglucosaminyltransferase subunit): developmental and epileptic encephalopathy, 36 (OMIM:300884, 1/1)
- VKORC1 (vitamin K epoxide reductase complex subunit 1): Hereditary combined deficiency of vitamin K-dependent clotting factors (ORPHA:98434, frequent); vitamin K-dependent clotting factors, combined deficiency of, type 2 (OMIM:607473)
- CALR (calreticulin): Primary myelofibrosis (ORPHA:824, occasional); Essential thrombocythemia (ORPHA:3318, frequent)
- F11 (coagulation factor XI): congenital factor XI deficiency (OMIM:612416); Congenital factor XI deficiency (ORPHA:329, very frequent)
- HPS3 (HPS3 biogenesis of lysosomal organelles complex 2 subunit 1): Hermansky-Pudlak syndrome 3 (OMIM:614072, 11/11)
- ARF1 (ARF GTPase 1): Periventricular nodular heterotopia (ORPHA:98892, very frequent)
- FGG (fibrinogen gamma chain): congenital afibrinogenemia (OMIM:202400, 23/23); Familial afibrinogenemia (ORPHA:98880, very frequent); Familial dysfibrinogenemia (ORPHA:98881, very frequent); 1 more
- LZTR1 (leucine zipper like post translational regulator 1): Noonan syndrome (ORPHA:648, frequent)
- ZBTB16 (zinc finger and BTB domain containing 16): Acute promyelocytic leukemia (ORPHA:520, frequent)
- HPS4 (HPS4 biogenesis of lysosomal organelles complex 3 subunit 2): Hermansky-Pudlak syndrome 4 (OMIM:614073, 7/7)
- BCOR (BCL6 corepressor): Acute promyelocytic leukemia (ORPHA:520, frequent)
- UROS (uroporphyrinogen III synthase): Congenital erythropoietic porphyria (ORPHA:79277, occasional)
- NEDD4L (NEDD4 like E3 ubiquitin protein ligase): Periventricular nodular heterotopia (ORPHA:98892, very frequent)
- IPO8 (importin 8): Loeys-Dietz syndrome (ORPHA:60030, occasional)
- SOS2 (SOS Ras/Rho guanine nucleotide exchange factor 2): Noonan syndrome (ORPHA:648, frequent)
- ITGA2 (integrin subunit alpha 2): Fetal and neonatal alloimmune thrombocytopenia (ORPHA:853, frequent)
- SH2B3 (SH2B adaptor protein 3): Essential thrombocythemia (ORPHA:3318, frequent)
- RRAS2 (RAS related 2): Noonan syndrome (ORPHA:648, frequent)
- SMPD1 (sphingomyelin phosphodiesterase 1): Chronic visceral acid sphingomyelinase deficiency (ORPHA:77293, very rare)
- LYST (lysosomal trafficking regulator): Chédiak-Higashi syndrome (ORPHA:167, frequent)
- PTPRJ (protein tyrosine phosphatase receptor type J): thrombocytopenia 10 (OMIM:620484, 2/2)
- LMO1 (LIM domain only 1): Neuroblastoma (ORPHA:635, occasional)
- MGAT2 (alpha-1,6-mannosyl-glycoprotein 2-beta-N-acetylglucosaminyltransferase): MGAT2-CDG (ORPHA:79329, occasional)
- LMAN1 (lectin, mannose binding 1): factor V and factor VIII, combined deficiency of, type 1 (OMIM:227300)
- PEX12 (peroxisomal biogenesis factor 12): peroxisome biogenesis disorder type 3B (OMIM:266510)
- SPRED2 (sprouty related EVH1 domain containing 2): Noonan syndrome (ORPHA:648, frequent)
- DSE (dermatan sulfate epimerase): Musculocontractural Ehlers-Danlos syndrome (ORPHA:2953, very frequent)
- SMAD3 (SMAD family member 3): Loeys-Dietz syndrome (ORPHA:60030, occasional)
- FAS (Fas cell surface death receptor): Autoimmune lymphoproliferative syndrome (ORPHA:3261, frequent)
- GBA1 (glucosylceramidase beta 1): Gaucher disease type 1 (ORPHA:77259, occasional)
- COG6 (component of oligomeric golgi complex 6): COG6-congenital disorder of glycosylation (OMIM:614576, 1/10)
- RYR1 (ryanodine receptor 1): Exercise-induced malignant hyperthermia (ORPHA:466650, occasional)
- CHST14 (carbohydrate sulfotransferase 14): Musculocontractural Ehlers-Danlos syndrome (ORPHA:2953, very frequent)
- RARA (retinoic acid receptor alpha): Acute promyelocytic leukemia (ORPHA:520, frequent)
- NPM1 (nucleophosmin 1): Acute promyelocytic leukemia (ORPHA:520, frequent)
- F13B (coagulation factor XIII B chain): factor XIII, b subunit, deficiency of (OMIM:613235, 1/1)
- TGFB2 (transforming growth factor beta 2): Loeys-Dietz syndrome (ORPHA:60030, occasional)
- EPOR (erythropoietin receptor): Primary familial and congenital erythrocytosis (ORPHA:90042, occasional)
- NUMA1 (nuclear mitotic apparatus protein 1): Acute promyelocytic leukemia (ORPHA:520, frequent)
- CD109 (CD109 molecule): Fetal and neonatal alloimmune thrombocytopenia (ORPHA:853, frequent)
- GATA1 (GATA binding protein 1): Beta-thalassemia-X-linked thrombocytopenia syndrome (ORPHA:231393, very frequent); Congenital erythropoietic porphyria (ORPHA:79277, occasional)
- TET2 (tet methylcytosine dioxygenase 2): Primary myelofibrosis (ORPHA:824, occasional); Acquired idiopathic sideroblastic anemia (ORPHA:75564, very rare); Myelodysplastic neoplasm with low blasts (ORPHA:98826, very rare); 1 more
- TGFBR1 (transforming growth factor beta receptor 1): Loeys-Dietz syndrome (ORPHA:60030, occasional)
- STAT3 (signal transducer and activator of transcription 3): Acute promyelocytic leukemia (ORPHA:520, frequent)
- RPS14 (ribosomal protein S14): Myelodysplastic syndrome associated with isolated del(5q) chromosome abnormality (ORPHA:86841, occasional)
- TGFBR2 (transforming growth factor beta receptor 2): Loeys-Dietz syndrome (ORPHA:60030, occasional)
- UROD (uroporphyrinogen decarboxylase): Hepatoerythropoietic porphyria (ORPHA:95159, occasional)
- PHOX2B (paired like homeobox 2B): Neuroblastoma (ORPHA:635, occasional)
- SRC (SRC proto-oncogene, non-receptor tyrosine kinase): thrombocytopenia 6 (OMIM:616937)
- F7 (coagulation factor VII): congenital factor VII deficiency (OMIM:227500)
- FLNA (filamin A): Periventricular nodular heterotopia (ORPHA:98892, very frequent)
- ENG (endoglin): Generalized juvenile polyposis/juvenile polyposis coli (ORPHA:329971, very frequent)
- CD36 (CD36 molecule (CD36 blood group)): platelet-type bleeding disorder 10 (OMIM:608404)
- RASA2 (RAS p21 protein activator 2): Noonan syndrome (ORPHA:648, frequent)
- SLC25A13 (solute carrier family 25 member 13): Neonatal intrahepatic cholestasis due to citrin deficiency (ORPHA:247598, very rare)
- ARFGEF2 (ARF guanine nucleotide exchange factor 2): Periventricular nodular heterotopia (ORPHA:98892, very frequent)
- RRAS (RAS related): Noonan syndrome (ORPHA:648, frequent)
- SERPINE1 (serpin family E member 1): congenital plasminogen activator inhibitor type 1 deficiency (OMIM:613329)
- FGB (fibrinogen beta chain): congenital afibrinogenemia (OMIM:202400, 23/23); Familial afibrinogenemia (ORPHA:98880, very frequent); Familial dysfibrinogenemia (ORPHA:98881, very frequent); 1 more
- SLC35A1 (solute carrier family 35 member A1): SLC35A1-CDG (ORPHA:238459, very frequent)
- MPI (mannose phosphate isomerase): MPI-congenital disorder of glycosylation (OMIM:602579)
- NRAS (NRAS proto-oncogene, GTPase): Noonan syndrome (ORPHA:648, frequent)
- GALE (UDP-galactose-4-epimerase): thrombocytopenia 13, syndromic (OMIM:620776, 3/3)
- TP53 (tumor protein p53): Essential thrombocythemia (ORPHA:3318, frequent)
- F8 (coagulation factor VIII): Bleeding disorder in hemophilia A carriers (ORPHA:177926, frequent); Moderate hemophilia A (ORPHA:169805, very frequent)
- P2RY12 (purinergic receptor P2Y12): platelet-type bleeding disorder 8 (OMIM:609821)
- PML (PML nuclear body scaffold): Acute promyelocytic leukemia (ORPHA:520, frequent)
- ABCG8 (ATP binding cassette subfamily G member 8): sitosterolemia 1 (OMIM:210250)
- F13A1 (coagulation factor XIII A chain): factor XIII, A subunit, deficiency of (OMIM:613225, 2/2)
- PTPN11 (protein tyrosine phosphatase non-receptor type 11): Noonan syndrome (ORPHA:648, frequent); Noonan syndrome 1 (OMIM:163950, 3/18)
- LIN28B (lin-28 RNA binding posttranscriptional regulator B): Neuroblastoma (ORPHA:635, occasional)
- SLC7A7 (solute carrier family 7 member 7): Lysinuric protein intolerance (ORPHA:470, frequent)
- ATRX (ATRX chromatin remodeler): Alpha-thalassemia-myelodysplastic syndrome (ORPHA:231401, frequent)
- TBL1XR1 (TBL1X/Y related 1): Acute promyelocytic leukemia (ORPHA:520, frequent)
- RASA1 (RAS p21 protein activator 1): Parkes Weber syndrome (ORPHA:90307, occasional)
- FGA (fibrinogen alpha chain): congenital afibrinogenemia (OMIM:202400, 23/23); Familial afibrinogenemia (ORPHA:98880, very frequent); Familial dysfibrinogenemia (ORPHA:98881, very frequent); 1 more
- HSD3B7 (hydroxy-delta-5-steroid dehydrogenase, 3 beta- and steroid delta-isomerase 7): Congenital bile acid synthesis defect type 1 (ORPHA:79301, occasional)
- MAP2K1 (mitogen-activated protein kinase kinase 1): Noonan syndrome 1 (OMIM:163950, 3/18)
- HACE1 (HECT domain and ankyrin repeat containing E3 ubiquitin protein ligase 1): Neuroblastoma (ORPHA:635, occasional)
- SCARB2 (scavenger receptor class B member 2): Gaucher disease type 1 (ORPHA:77259, occasional)
- AMN (amnion associated transmembrane protein): Imerslund-Gräsbeck syndrome (ORPHA:35858, occasional)
- B4GALT1 (beta-1,4-galactosyltransferase 1): B4GALT1-CDG (ORPHA:79332, occasional)
- MYH9 (myosin heavy chain 9): macrothrombocytopenia and granulocyte inclusions with or without nephritis or sensorineural hearing loss (OMIM:155100)
- VWF (von Willebrand factor): von Willebrand disease 3 (OMIM:277480)
- CLPB (ClpB family mitochondrial disaggregase): 3-methylglutaconic aciduria, type VIIB (OMIM:616271, 1/5)
- ERMARD (ER membrane associated RNA degradation): Periventricular nodular heterotopia (ORPHA:98892, very frequent)
- PLOD1 (procollagen-lysine,2-oxoglutarate 5-dioxygenase 1): Kyphoscoliotic Ehlers-Danlos syndrome due to lysyl hydroxylase 1 deficiency (ORPHA:1900, occasional)
- SMAD2 (SMAD family member 2): Loeys-Dietz syndrome (ORPHA:60030, occasional)
- FASLG (Fas ligand): Autoimmune lymphoproliferative syndrome (ORPHA:3261, frequent)
- ITGB3 (integrin subunit beta 3): bleeding disorder, platelet-type, 24 (OMIM:619271, 10/15); Fetal and neonatal alloimmune thrombocytopenia (ORPHA:853, frequent); Glanzmann thrombasthenia 2 (OMIM:619267, 1/1)
- CASP10 (caspase 10): Autoimmune lymphoproliferative syndrome (ORPHA:3261, frequent)
- TMTC3 (transmembrane O-mannosyltransferase targeting cadherins 3): Periventricular nodular heterotopia (ORPHA:98892, very frequent)
- RFT1 (RFT1 glycolipid translocator homolog): RFT1-CDG (ORPHA:244310, frequent)
- SLC37A4 (solute carrier family 37 member 4): Glycogen storage disease due to glucose-6-phosphatase deficiency type Ib (ORPHA:79259, occasional)
- CISD2 (CDGSH iron sulfur domain 2): Wolfram syndrome 2 (OMIM:604928)
- SMAD4 (SMAD family member 4): Generalized juvenile polyposis/juvenile polyposis coli (ORPHA:329971, very frequent)
- ANO6 (anoctamin 6): Scott syndrome (OMIM:262890)
- G6PC1 (glucose-6-phosphatase catalytic subunit 1): glycogen storage disease due to glucose-6-phosphatase deficiency type IA (OMIM:232200)
- TGFB3 (transforming growth factor beta 3): Loeys-Dietz syndrome (ORPHA:60030, occasional)
- F2 (coagulation factor II, thrombin): Congenital factor II deficiency (ORPHA:325, frequent)
- NABP1 (nucleic acid binding protein 1): Acute promyelocytic leukemia (ORPHA:520, frequent)
- STAT5B (signal transducer and activator of transcription 5B): Acute promyelocytic leukemia (ORPHA:520, frequent)
- RAF1 (Raf-1 proto-oncogene, serine/threonine kinase): Noonan syndrome (ORPHA:648, frequent)
- GP1BA (glycoprotein Ib platelet subunit alpha): Bernard-Soulier syndrome (ORPHA:274, very frequent); Fetal and neonatal alloimmune thrombocytopenia (ORPHA:853, frequent); Bernard-Soulier syndrome (OMIM:231200)
- IRF2BP2 (interferon regulatory factor 2 binding protein 2): Acute promyelocytic leukemia (ORPHA:520, frequent)
- VPS33B (VPS33B late endosome and lysosome associated): arthrogryposis, renal dysfunction, and cholestasis 1 (OMIM:208085, 11/62)
- MAP1B (microtubule associated protein 1B): Periventricular nodular heterotopia (ORPHA:98892, very frequent)
- GP1BB (glycoprotein Ib platelet subunit beta): Bernard-Soulier syndrome (ORPHA:274, very frequent); Fetal and neonatal alloimmune thrombocytopenia (ORPHA:853, frequent); Bernard-Soulier syndrome (OMIM:231200)
- FIP1L1 (factor interacting with PAPOLA and CPSF1): Acute promyelocytic leukemia (ORPHA:520, frequent)
- FYB1 (FYN binding protein 1): thrombocytopenia 3 (OMIM:273900, 2/2)
- SF3B1 (splicing factor 3b subunit 1): Acquired idiopathic sideroblastic anemia (ORPHA:75564, very rare)
- FERMT3 (FERM domain containing kindlin 3): leukocyte adhesion deficiency 3 (OMIM:612840)
- BRAF (B-Raf proto-oncogene, serine/threonine kinase): Noonan syndrome (ORPHA:648, frequent); Noonan syndrome 1 (OMIM:163950, 3/18)
- ALK (ALK receptor tyrosine kinase): Neuroblastoma (ORPHA:635, occasional)
- GP9 (glycoprotein IX platelet): Bernard-Soulier syndrome (ORPHA:274, very frequent); Bernard-Soulier syndrome (OMIM:231200)
- MRAS (muscle RAS oncogene homolog): Noonan syndrome (ORPHA:648, frequent)
- PTEN (phosphatase and tensin homolog): Juvenile polyposis of infancy (ORPHA:79076, frequent)
- GFI1B (growth factor independent 1B transcriptional repressor): platelet-type bleeding disorder 17 (OMIM:187900, 6/6)
- GGCX (gamma-glutamyl carboxylase): Body skin hyperlaxity due to vitamin K-dependent coagulation factor deficiency (ORPHA:91135, frequent); Hereditary combined deficiency of vitamin K-dependent clotting factors (ORPHA:98434, frequent); vitamin K-dependent clotting factors, combined deficiency of, type 1 (OMIM:277450); 1 more
- GREM1 (gremlin 1, DAN family BMP antagonist): Hereditary mixed polyposis syndrome (ORPHA:157794, very frequent)
- CBL (Cbl proto-oncogene): Noonan syndrome (ORPHA:648, frequent)

Genes in whose patients this phenotype was looked for and not seen (1):
- KLKB1 (kallikrein B1): inherited prekallikrein deficiency (OMIM:612423, 0/1)
